# PC(20:3(5Z,8Z,11Z)/16:1(9Z))

Organism: Homo sapiens
Source: Harmonizome dataset HMDB Metabolites of Enzymes
Set type: metabolite
Association: protein-metabolite associations by manual literature curation
Measurement: association by literature curation

Genes (77):
- PLD6 (phospholipase D family member 6)
- LPCAT2 (lysophosphatidylcholine acyltransferase 2)
- PLD4 (phospholipase D family member 4)
- PLA2G4F (phospholipase A2 group IVF)
- PITPNB (phosphatidylinositol transfer protein beta)
- PTDSS1 (phosphatidylserine synthase 1)
- LCAT (lecithin-cholesterol acyltransferase)
- PITPNA (phosphatidylinositol transfer protein alpha)
- ATP8B2 (ATPase phospholipid transporting 8B2)
- PLD1 (phospholipase D1)
- LYPLA2 (lysophospholipase 2)
- PLA2G4D (phospholipase A2 group IVD)
- PLA2G2F (phospholipase A2 group IIF)
- PLA2G12A (phospholipase A2 group XIIA)
- PLA2G15 (phospholipase A2 group XV)
- CHPT1 (choline phosphotransferase 1)
- LYPLA1 (lysophospholipase 1)
- PNPLA6 (patatin like domain 6, lysophospholipase)
- PLA2G2D (phospholipase A2 group IID)
- ATP10A (ATPase phospholipid transporting 10A (putative))
- PLA2G5 (phospholipase A2 group V)
- PLA2G2C (phospholipase A2 group IIC)
- PLA2G1B (phospholipase A2 group IB)
- CEPT1 (choline/ethanolamine phosphotransferase 1)
- PITPNM3 (PITPNM family member 3)
- ATP8B3 (ATPase phospholipid transporting 8B3)
- PLSCR1 (phospholipid scramblase 1)
- PLA2G12B (phospholipase A2 group XIIB)
- PCYT1A (phosphate cytidylyltransferase 1A, choline)
- PLSCR3 (phospholipid scramblase 3)
- PLA2G4B (phospholipase A2 group IVB)
- CLC (Charcot-Leyden crystal galectin)
- PLSCR5 (phospholipid scramblase family member 5)
- PEMT (phosphatidylethanolamine N-methyltransferase)
- PLA2G4A (phospholipase A2 group IVA)
- ATP8B4 (ATPase phospholipid transporting 8B4 (putative))
- SGMS1 (sphingomyelin synthase 1)
- ATP10B (ATPase phospholipid transporting 10B (putative))
- PLSCR2 (phospholipid scramblase 2)
- APOA5 (apolipoprotein A5)
- PCTP (phosphatidylcholine transfer protein)
- PLCD3 (phospholipase C delta 3)
- LPCAT3 (lysophosphatidylcholine acyltransferase 3)
- PEBP1 (phosphatidylethanolamine binding protein 1)
- PLA2G3 (phospholipase A2 group III)
- ATP8A1 (ATPase phospholipid transporting 8A1)
- SGMS2 (sphingomyelin synthase 2)
- PLA2G4E (phospholipase A2 group IVE)
- SCGB1A1 (secretoglobin family 1A member 1)
- ARFGAP1 (ARF GTPase activating protein 1)
- LPCAT1 (lysophosphatidylcholine acyltransferase 1)
- ATP9A (ATPase phospholipid transporting 9A)
- PLA2G6 (phospholipase A2 group VI)
- ATP11A (ATPase phospholipid transporting 11A)
- ATP8A2 (ATPase phospholipid transporting 8A2)
- LRAT (lecithin retinol acyltransferase)
- ATP10D (ATPase phospholipid transporting 10D (putative))
- PITPNM2 (phosphatidylinositol transfer protein membrane associated 2)
- PLA2G2E (phospholipase A2 group IIE)
- PLSCR4 (phospholipid scramblase 4)
- PLA2G2A (phospholipase A2 group IIA)
- ABCB4 (ATP binding cassette subfamily B member 4)
- ATP11B (ATPase phospholipid transporting 11B (putative))
- ATP8B1 (ATPase phospholipid transporting 8B1)
- CHKA (choline kinase alpha)
- PITPNM1 (phosphatidylinositol transfer protein membrane associated 1)
- PLA2G10 (phospholipase A2 group X)
- PLD3 (phospholipase D family member 3)
- BDH1 (3-hydroxybutyrate dehydrogenase 1)
- ATP11C (ATPase phospholipid transporting 11C (ATP11C blood group))
- MOGAT2 (monoacylglycerol O-acyltransferase 2)
- PEBP4 (phosphatidylethanolamine binding protein 4)
- PLB1 (phospholipase B1)
- PLA2G4C (phospholipase A2 group IVC)
- PCYT1B (phosphate cytidylyltransferase 1B, choline)
- PLD2 (phospholipase D2)
- PLTP (phospholipid transfer protein)

Link: http://www.hmdb.ca/metabolites/HMDB08365
